Gene list: dendritic spine morphogenesis
Species: Homo sapiens
Database: Harmonizome dataset GO Biological Process Annotations 2025
Description: The process in which the anatomical structures of a dendritic spine are generated and organized. A dendritic spine is a protrusion from a dendrite and a specialized subcellular compartment involved in synaptic transmission. (Gene Ontology, GO_0060997)
Link: http://amigo.geneontology.org/amigo/term/GO:0060997
Set type: biological process
Association: gene-biological process associations from curated gene annotations
Measurement: association by literature curation

Genes (16):
ARC CDC42 SHANK1 DIP2A ARHGEF7 CTNND2 PTEN LLGL1 EPHB1 ZNF365 EPHB3 DOCK10 EPHB2 WASL SHANK3 WNT7A
